# rnf5

Organism: Homo sapiens
Source: Harmonizome dataset GeneRIF Biological Term Annotations
Set type: biological term
Association: gene-biological term associations from literature-supported statements describing functions of genes
Measurement: association by literature curation

ring finger protein 5, E3 ubiquitin protein ligase. The protein encoded by this gene contains a RING finger, which is a motif known to be involved in protein-protein interactions. This protein is a membrane-bound ubiquitin ligase. It can regulate cell motility by targeting paxillin ubiquitination and altering the distribution and localization of paxillin in cytoplasm and cell focal adhesions. [provided by RefSeq, Jul 2008] (NCBI Entrez Gene Database, 6048)

Genes (8):
STING1 UBE2N CFTR HLA-DRB3 RNF185 JKAMP TRIM26 RNF5
